Organism: Homo sapiens
Source: CellMarker 2.0
Tissue: Intestine
Condition: Colon Cancer

Marker genes (1):
- LGR5 (leucine rich repeat containing G protein-coupled receptor 5): review (PMID 34663878)

Cell type: Intestinal stem cell, Intestine, Colon Cancer
Cell Ontology: CL:0000034
Papers: The role of R-spondin proteins in cancer biology. Oncogene 2021 (PMID 34663878)
